Organism: Homo sapiens
Source: ChEA3 tissue library, upper GI
Content: genes co-expressed with the factor in samples of this tissue

Co-expressed genes (300):
PIK3C2G, CLDN18, FUT9, CCKAR, SLC4A4, TAS2R20, PLCG2, AP004289.2, ESRRG, CTB-78O21.1, CBLIF, LIPF, SLC12A2, AC003989.4, SSXP10, FAT3, CPD, ARHGEF28, TAS2R31, VPS13C, FGD4, SLC41A2, LIFR, TC2N, RALGAPA2,
NDFIP1P1, MYRF, CFL1P3, FREM2, ANXA10, ACER2, SNRPGP18, SPTBN1, RIMBP3C, TMEM14EP, VSIG2, DDX17, RP4-597J3.1, ADH1C, HTR1B, BLTP1, TAS2R19, RP1-37M3.8, USP34, TXNIP, MTND4P20, IFNK, EDDM3CP, CTD-2566J3.2, B4GALNT2,
ATP8B1, VSIG1, LYZ, ATP4B, FAR1, RP11-1J11.1, DGKD, MUC5AC, OGT, AC006994.1, RP11-677M14.6, ASPH, CTSE, LRIG1, ATP4A, TRIM2, GATA6, NPM1P26, SNRPCP4, RP11-57K17.1, RPL17P17, HMGCS2, KCTD10P1, TMPRSS2, NDUFB5P2,
RP11-631M6.3, KMT2C, SHLD2P2, MACF1, PPEF2, GATA4, SH3BGRL2, RP11-182I10.2, CEMIP2, CAPN13, KCNJ16, SLC60A1, YBX1P7, MTRNR2L6, FMO5, BIRC6, RP11-445J14.1, GPRC5C, LRBA, GPR52, HERC1, SETP10, HMGN1P12, RP4-593M8.1, MTND4P19,
TM9SF3, RP11-629O1.3, RP11-225N10.3, CTC-455F18.3, PI15, RP11-797J4.1, RP11-474L11.5, CTD-2005D20.1, RAB11FIP1P1, SMG1P3, HMGB3P32, RP4-814D15.1, SYNE2, PLLP, AP000769.1, NBEAL1, PKHD1, GLUL, ETNK1, RP11-5N19.3, RP11-201O14.2, RP11-258C19.4, SLMAP, SERPINA4, HID1,
RP11-459D22.1, UNC5CL, RP11-673D15.9, COBLL1, RP11-575G13.2, BNIP3P17, RP11-177N22.2, CCSER1, AC096921.2, ATP11B, EDEM3, RP11-430C7.2, IL33, SMG1, ARHGEF12, RP3-522J7.5, LGR4, ZBTB8OSP1, SMG1P1, EIF4B, ABCC5, AC124914.3, ARFGEF3, RP11-430H12.2, SULT1C2,
COX5BP3, MED13, CARNS1, RP11-17E4.1, RP11-974F13.5, SEL1L3, RP11-457K10.2, TEX47, RPL7L1P2, SIDT2, RP11-40A7.2, UGT2A3, DAPK1, H4C4, DUTP7, RP11-484D2.3, HMGN1P2, TAS2R43, SIK2, PTTG1P1, OR7A19P, VPS13B, ITGA1, SMCHD1, FAM177B,
ATM, BNIP3P26, HNRNPH1, B4GALNT3, SLC9A2, LDHAL6EP, MTRNR2L8, MLPH, FAM107B, GS1-165B14.2, RP11-648L3.1, H4C6, UBQLN3, UTRN, BNIP3P8, CYP2C58P, SF3B1, PRDM16, AGR2, TAS2R6P, EFCAB14, MTND5P14, ATP8A1, DST, BNIP3P24,
AQP4, CA9, MYO5C, TMEM63A, LNPEP, AC073850.6, BNIP3P27, PSMD10P1, RP5-1049G16.4, GCNT1, C1QL3, FUT8, DDX6, DOP1A, SYNE1, FRYL, FAT4, MON2, CPSF6, METTL21AP1, AFF4, MTRNR2L1, DNAJC10, RP11-311B14.1, CTD-2275D10.2,
AC104058.1, CYSTM1, CAPZA3, VPS13A, DENND4C, ZNF840P, CANX, UBR4, SPATA13, CD46, TAS2R3, SPCS3, RP1-224A6.8, RP11-829H16.5, RP4-614C10.1, COL4A1, IL6ST, FER1L6, CTNNB1, AKAP13, FAT1, CTD-2381F24.1, PGA4, BX842568.2, GPR174,
ARSDP1, RP11-521A24.1, BRWD1, RP11-320P11.1, ZBTB37, BMP2KL, PGA3, PTCH2, BCAS1, PTPN2P2, MARK3P1, H1-4, AC109631.1, RGPD6, BNIP3P25, RPL31P20, BHLHA15, RP11-192M23.1, HELZ, USP9X, FARP1, RP4-809F4.1, RP11-863K10.4, CDC42BPA, LRP6,
RP4-635A23.3, RALGAPA1, AC121251.1, MKLN1, LIPT1P1, H1-2, NDUFA3P1, CKMT2, RP5-1042K10.12, RP11-382D8.3, FOXP4, NCOR1, PHACTR2P1, CD164, COL3A1, PCDHGA4, SULT1C3, A4GNT, RP11-239C9.1, ZDHHC20, ABHD2, AKR7A3, TRIP12, ARFGEF1, AC019070.1

Transcription factor: MECOM (MDS1 and EVI1 complex locus)
